Disease: renal tubular acidosis
Species: Xenopus laevis
Database: Alliance of Genome Resources disease annotations
Description: A renal tubular transport disease characterized by the accumulation of metabolically produced acids with elevated plasma chloride, hyperchloremic metabolic acidosis.
Identifier: DOID:14219
Parent terms: is a renal tubular transport disease; is a Acidoses
Child terms with annotated genes: proximal renal tubular acidosis (2); autosomal recessive osteopetrosis 3 (2); Distal Renal Tubular Acidosis (1)
Evidence codes: IEA electronic annotation

Associated genes (6):
- atp6v0a4.L (ATPase H+ transporting V0 subunit a4 L homeolog): implicated via orthology, IEA based on ATP6V0A4 (Hsa)
- atp6v1b1.L (ATPase H+ transporting V1 subunit B1 L homeolog): implicated via orthology, IEA based on ATP6V1B1 (Hsa)
- slc4a1.L (solute carrier family 4 member 1 (Diego blood group) L homeolog): implicated via orthology, IEA based on SLC4A1 (Hsa)
- slc4a1.S (solute carrier family 4 member 1 (Diego blood group)S homeolog): implicated via orthology, IEA based on SLC4A1 (Hsa)
- slc4a4.L (solute carrier family 4 member 4 L homeolog): implicated via orthology, IEA based on SLC4A4 (Hsa)
- slc4a4.S (solute carrier family 4 member 4 S homeolog): implicated via orthology, IEA based on SLC4A4 (Hsa)

Further genes annotated to more specific terms (2):
- ca2.L (carbonic anhydrase 2 L homeolog)
- ca2.S (carbonic anhydrase 2 S homeolog)
